Organism: Homo sapiens
Source: Human Phenotype Ontology gene annotations

Genes with this phenotype in their diseases (9):
- MYMK (myomaker, myoblast fusion factor): Carey-Fineman-Ziter syndrome (ORPHA:1358, occasional)
- SRCAP (Snf2 related CREBBP activator protein): Floating-Harbor syndrome (OMIM:136140, 1/1)
- MTM1 (myotubularin 1): X-linked myotubular myopathy-abnormal genitalia syndrome (ORPHA:456328, frequent)
- MKKS (MKKS centrosomal shuttling protein): McKusick-Kaufman syndrome (ORPHA:2473, frequent)
- MYMX (myomixer, myoblast fusion factor): Carey-Fineman-Ziter syndrome (ORPHA:1358, occasional)
- HOXA13 (homeobox A13): Guttmacher syndrome (OMIM:176305, 2/2); hand-foot-genital syndrome (OMIM:140000, 1/1)
- MARK2 (microtubule affinity regulating kinase 2): autosomal dominant intellectual developmental disorder 76 (OMIM:621285, 1/1)
- SLC31A1 (solute carrier family 31 member 1): neurodegeneration and seizures due to copper transport defect (OMIM:620306, 1/1)
- MAMLD1 (mastermind like domain containing 1): X-linked myotubular myopathy-abnormal genitalia syndrome (ORPHA:456328, frequent)

Phenotype: Glanular hypospadias
A type of hypospadias in which the urethral meatus is located at the head of the penis, but not all the way at the tip.
Identifier: HP:0000807
Synonyms: Balanic hypospadias
Parent terms: is a Penile hypospadias
